Transcription factor: U2AF2 (U2 small nuclear RNA auxiliary factor 2)
Organism: Homo sapiens
Source: TFLink, small- and large-scale evidence

Targets (980):
KNOP1, MLF1, RBM4, AMPD3, PDE4A, FST, FRG1, DHPS, MPC2, MAPT, ATP6V1H, ZNF484, SLC44A1, VRK3, GSK3B, EIF3E, DLL1, COMP, PICK1, HUS1, UBE2D3, KIAA1671, FANK1, GFER, FAM20B,
RHPN1, IMPA1, PAK4, MNT, BABAM1, TP53BP1, NAIF1, TMC4, TRAF7, PTPN13, ZNF615, PDCD6, NRL, LARS2, OPA1, ITGB5, MRO, CDK2AP2, SERTAD3, ERF, CEP112, INTS5, SGTA, ENTPD5, SOS1,
HTR5A, H1-2, MAFA, METTL8, ZNF839, TBCEL, UBC, BRCA1, EFCAB7, DDX18, ZDHHC8, GDE1, RPL36, TSLIG2, ARID1B, IER2, PFDN4, TRIP4, CUL5, TNPO2, MICU2, PDK2, LIMS2, ARMCX5, OTUB1,
ETFRF1, CHD9, COMMD4, GORAB, DIS3, HSP90AB1, CLN3, FBXL13, CBX3, PALM3, ZIM2, MED22, ESF1, TRUB1, SPEF2, LNPEP, ZNF350, ARFGAP1, RUNDC1, H4C1, METAP1D, DDB2, SENP8, TBC1D32, TTLL9,
RBM14, SNTG1, RPS6, MYO9A, BSCL2, ANGPTL4, ADISSP, ANO5, DYRK1A, CALM1, TAF6, CC2D2A, CCDC13, RALB, MAPK10, SLC25A25, YKT6, THAP8, SYT5, TOB2, ARL13B, PET100, RNF185, TRIT1, WTAP,
TRAPPC13, SPG21, LRRC71, LAMTOR2, DDX1, BAD, ARFIP1, EIF4A2, ZNF584, GPR107, PPIL4, POLR1C, SNAPC4, PTGES3L, IL18R1, PCSK1N, YWHAQ, CCDC88A, OAZ1, MRPS31, STN1, CFAP36, TDG, CLTCL1, GDF15,
TRIP12, MAP3K14, SGO1, FKSG49, LTAP1, IFT54, PTPN1, STX16, RSPH1, MAPRE3, ZNF497, DNAAF11, C16orf46, SIPA1L1, BCL2L2, SLC24A1, COX20, EXOC3L4, IFT122, SGK3, AP1S1, ZNF788P, USP31, MAGI1, DCAF6,
APOA1, DLG4, RPS8, CCDC77, LRRC9, OGT, MSMO1, ANKRD17, NYAP1, DBR1, RBM47, TSNAXIP1, NDUFS7, OVCA2, SPATA1, SPATA6, TXNDC17, EBNA1BP2, TUBE1, ZNF324, CATSPERG, TTC23L, SEC14L1, BBOF1, ID2,
TOR3A, SLX4IP, ZNF649, ZNF318, SWSAP1, CTSA, FOXO6, PCGF2, CFAP54, GSG1L, CTNNB1, GCC2, WFDC3, RAB11FIP2, DALRD3, TMEM91, UBXN6, CNIH2, ZNF28, YJU2, VARS2, SREK1, MMACHC, FAM204A, INTU,
PIK3R3, POLDIP3, FOXJ3, TTF2, CCDC157, CDKN1B, PMM2, UBE2O, CHN1, LPIN2, ILF3, GFI1, IQCE, GPRC5C, POGLUT3, SLC25A12, ATG4B, DNAI7, CEP128, PGRMC2, CCNJL, CNPY4, KEAP1, FAM174C, SLC38A4,
RYR3, ATP13A4, PRMT5, SNRPD1, APOLD1, KIF9, ANO3, GNL1, MMADHC, CRYZL1, EIF2AK4, BBIP1, ELP1, RAD9A, LONRF1, SRSF10, LHX9, PIK3R1, MRPL44, TMX4, IQCH, DBF4B, DCPH1, EFCAB12, AP4M1,
SLC3A2, AGPAT1, MBD2, MOGAT3, BOLA1, ZFP37, NEK10, CACUL1, DOCK7, YJU2B, TMEM242, C7orf57, C8orf76, SLC39A10, YBX2, TMEM69, ATF1, DMAP1, CUEDC2, BTG1, FUCA2, MTIF2, EIF3F, CDK17, C19orf44,
KATNIP, VTA1, LIN28B, DUSP3, MICOS13, HSPH1, YIPF3, BCAR3, BPHL, DCAF17, DHRS3, XPO7, SPATA4, TOR2A, GUCD1, KIFC3, SLC43A2, TEKT1, RPL12, DHX32, CTU1, H3-3A, ARID1A, ALDH18A1, DHRS2,
SMG7, SPEN, ZNF114, LRTOMT, ALG10, GCFC2, KANSL3, AHI1, WWP2, EGR3, WDR35, ARL2BP, NGLY1, LENG1, BAZ1A, PAFAH2, SEPTIN7, KIAA1614, MDH1, RHBDD2, RPS7, TOMM22, ATP2B4, ZNF736, SF3B5,
MLEC, HAUS3, KLRG1, NDUFC1, AP3S2, CLK1, KLHL12, RUFY1, LRSAM1, GALNS, TNRC6A, SOD2, SUDS3, RLF, ADAT1, DUSP6, ENPP3, WDTC1, RPL38, METTL15, CCR10, INTS8, ZBBX, COPS7B, ENOX2,
CAMKMT, ACP4, ZNF253, XYLB, TIGD4, PHC1, PDE6D, IDS, ZSWIM1, THAP10, C1orf159, LMAN2L, MYG1, RCOR1, MTERF4, ERMARD, KRT8, ANKS3, MCM7, STRBP, UBAP2L, GLO1, ZC3H6, AGT, AMPD2,
PPP6R1, CCNI, RPL34, MEIS1, CA5A, KIF18A, CDK1, PLTP, SPICE1, RETREG3, PUM1, SLC25A27, SFMBT1, MASTL, DTWD1, IQCC, RAB10, IKZF3, NRTN, MOB4, TPMT, ZDHHC11, FAM209B, NCOA5, ITGAM,
DOCK1, MT1E, SPAG4, C5AR1, OTUD3, SPAG16, CSTPP1, CLLU1-AS1, GPSM2, CALM2, GYS1, ENDOV, INTS14, SF3A1, ZNF292, PCBP2, ZNF432, PIBF1, GTF2H4, NOP58, CIMAP3, BTBD3, BACH2, YTHDC1, ACP2,
RWDD2B, GPBP1L1, RGS5, ITGB3BP, TOR1A, PLA1A, FAM149B1, UBQLN4, SLC26A11, ITPRIP, POLRMT, CHCHD3, MARCHF8, KDM5A, ZNF529, IFT140, CFAP20, ZNF775, VEZF1, MCM9, TMEM186, PRLR, IPO8, USP54, CFAP57,
EDDM13, NUCB2, GLYAT, RND2, WDR62, JUND, PANK1, EPC2, BTBD19, KPNB1, RBL2, SPNS1, ACAP1, TRAPPC6A, ATG16L1, TYRO3, DPCD, PATZ1, PES1, LCORL, USP49, NAGLU, NTAN1, EIF3I, FZR1,
SAT1, ZDHHC1, MCM5, SMARCE1, STOML2, NAMPT, RMND1, WDR54, TRAV38-2DV8, NUP98, SETDB1, PPP1R21, CLIC1, EXOSC3, MRNIP, ZNF324B, NLK, CA11, ZKSCAN2, LONP2, KIFBP, EIF2B2, HROB, CIMIP5, CNTNAP1,
PIN1, ID1, DNAJB4, CCDC34, RPL5, TSC1, MZF1, LHPP, MBD4, EIF4G3, DYNC2H1, SCG2, YAP1, PPP3R1, HEXA, JSRP1, ACTR6, DECR2, SYVN1, GTF2I, RPL11, ZNF84, HRAS, WDR11, NR2F2,
ATP13A1, REEP6, DMWD, TCF7L2, MAPRE2, RANBP10, ACOT13, MNS1, CHCHD5, ATRX, C20orf96, SAXO2, U2AF2, GSDMA, STPG1, HSP90B1, CNNM4, DENND2B, NOX5, NDUFAF1, SND1, CRACDL, NEK4, LRRC49, LDLR,
CYP39A1, FAM221B, ELP3, ERCC1, CSNK1G2, MRPS21, NET1, IPO4, ZNF581, SRSF7, RRAGC, NEURL2, PPM1H, USP30, CFAP184, HMG20B, PRTG, FBXO36, KRABD5, GPR137, ENTPD6, TRDMT1, SNRPF, HSPA1B, TRAPPC6B,
ERICH6, TEFM, SF3B3, POLL, PTGR1, NPHP1, NME9, SIRPA, INAVA, SMARCD2, TADA2B, PPP2R1B, HSPA1A, GEMIN6, PEX12, SPATA7, PSMB3, KBTBD4, ERBIN, WDR70, MAP3K1, NR1H3, SERTAD2, ABAT, GTF3C3,
YWHAZ, MAF, STAT3, CEP162, CREB3L4, PABPC4, ARHGEF12, PFKL, BLOC1S3, CAMK2D, NSUN5, ARL6, MN1, HNRNPAB, RPS12, H2AC20, ARMC10, CHLSN, STXBP4, NDRG4, RAB7A, PSMD6, FOXN2, SHOC2, ZFP64,
HNRNPD, RAC1, NUF2, FUS, RCAN1, FBLL1, RPGRIP1L, RIOX1, MTF2, SPRED2, SSUH2, CFAP263, DYNLL1, EXOSC6, ZNF627, E4F1, MTHFR, KIAA2013, SNX25, COLEC11, NUMA1, E2F6, OSCP1, GMDS, C2orf81,
SCCPDH, SIK3, ABITRAM, HBP1, MAN1B1, DICER1, NLGN1, PDIA5, TCF3, SLC25A14, LRP6, IGF2BP1, SATB2, DOHH, CCDC175, POLN, CPQ, CDK4, ITSN1, KIAA0753, CIMAP1C, TTLL1, RPL27, FAM229B, MKKS,
NKX2-2, ORAI3, SLC35H1, RPTOR, KDM5D, DAXX, HDAC4, NKAIN4, PARN, COG4, DNAAF1, POFUT2, SCNN1G, UQCC6, ZNF580, RFX1, H2BC21, VPS72, SINHCAF, SEC61A2, FABP1, SYMPK, CNOT8, IQCK, XRN2,
HS1BP3, GPN1, THAP4, AANAT, KDM1B, STAT6, AGTRAP, REPS1, MANBAL, CCDC121, PSMD14, PCM1, TNIP2, PEG3, METTL9, RNF5, ZC3H3, ZNF148, TARS2, LDHD, PHAF1, FBXL14, MSANTD2, COX11, UBE2Q1,
MICOS10-NBL1, YME1L1, DAD1, RALGAPA1, SNRPD3, RTF2, SPHK1, NDUFS3, ZNF680, PSMG1, ZNF76, XAB2, PEX11A, PPAN, KLHL18, CXXC1, EIF3B, PACRGL, TTC28, MED23, KBTBD2, STK11IP, MEF2A, USP2, STX16-NPEPL1,
TMEM231, PSMA4, STK33, FAM120B, NMT1, PLEKHB1, LATS2, CCDC181, SYNRG, AAR2, TNPO1, ANKFY1, AQP8, H6PD, BOK, DHX57, PKIG, MICB, CALM3, ATG3, SLC60A2, GLRX5, GHDC, ABI2, LIN37,
LUC7L3, ZNF827, HSDL1, CLCN6, C6orf132, CFAP97, PCSK4, NDUFAF5, DNAH2, TOP3B, DNAJB12, FAM227B, TINF2, WDFY1, ANGEL1, EFEMP2, SMKR1, DHDDS, OASL, AK2, ARL3, NRSN2, SLC35A5, MICOS10, NQO1,
PCLAF, NUDT3, CALR3, PER1, AAGAB, MFSD1, TADA1, CFAP53, PFDN5, C12orf42, PTGER4, UBL3, DCP1B, CHD4, ZNF335, OXSM, CPSF1, FOXJ1, EIF2D, GNA13, B9D2, ARHGAP6, CLTA, DYNLT2, DYNC2LI1,
AJUBA, H3C1, GABPB1, ZNF585A, ADGRL1, ARRDC3, C6orf62, MAZ, SFXN2, HDDC2, SLMAP, LDAH, TBC1D9B, ZBTB7B, ZNF609, QRICH1, SLC1A5, ZNF396, PYCR1, SRFBP1, ADAP2, GEMIN8, EAPP, TMEM9, GOLM2,
PRKAR1A, RSPH14, WDR73, TVP23B, TMEM8B, M6PR, APOA2, GCAT, PPT1, KLHDC9, CCDC57, CFAP161, PRR29, KATNAL2, PGD, FTO, FANCC, ODF2, MRPS15, EFL1, LRGUK, HMGN2, MARK3, CYSTM1, ALG10B,
AARSD1, EFHC1, TRAPPC2L, DDX47, CCDC30, RPL7A, BPTF, WDPCP, PLA2G15, NFATC4, GTF3C1, EIF4G2, AZIN2, SP100, RNF139, GFI1B, WDR93, DNAH7, SMG8, SHLD3, LRRC56, PPM1D, TATDN1, RANBP2, MARCHF4,
BMS1, DNTTIP1, ECD, KCMF1, LZTFL1, ZC3HC1, ZNF599, ZNF142, PRR3, BCS1L, TRIM36, CCNG2, TMEM234, SNRPB2, SLC39A1, MAP1A, SUPT4H1, UBA52, RSPO3, TCTN2, MYOM3, SERTAD1, MORN2, GTF2A1, LRRC74B,
SRSF6, GABARAP, UBE4B, PLXNB1, ANKRD42, TBC1D12, BBS1, DNAAF3, ATXN2L, TRIM23, ZFAND4, DAGLA, SF3A3, RFX3, MCL1, SLC35E2A, FRA10AC1, KMT5B, CFAP221, RFC5, DYNLT4, HSD11B1L, PREPL, HNRNPA2B1, POMT1,
CDIP1, ZNF444, TMF1, PHYHIPL, DSTYK
